dol-P-Man:Man(6)GlcNAc(2)-PP-Dol alpha-1,2-mannosyltransferase activity
Homo sapiens, Gene Ontology annotations

Catalysis of the reaction: an alpha-D-Man-(1->2)-alpha-D-Man-(1->2)-alpha-D-Man-(1->3)-[alpha-D-Man-(1->3)-alpha-D-Man-(1->6)]-beta-D-Man-(1->4)-beta-D-GlcNAc-(1->4)-alpha-D-GlcNAc-diphospho-di-trans,poly-cis-dolichol + a di-trans,poly-cis-dolichyl beta-D-mannosyl phosphate = an alpha-D-Man-(1->2)-alpha-D-Man-(1->2)-alpha-D-Man-(1->3)-[alpha-D-Man-(1->2)-alpha-D-Man-(1->3)-alpha-D-Man-(1->6)]-beta-D-Man-(1->4)-beta-D-GlcNAc-(1->4)-alpha-D-GlcNAc-diphospho-di-trans,poly-cis-dolichol + a di-trans,poly-cis-dolichyl phosphate + H+.

Identifier: GO:0052926
Parent terms: is a alpha-1,2-mannosyltransferase activity; is a GlcNAc(2)-PP-Dol mannosyltransferase activity
Aspect: molecular function
Evidence codes: IEA electronic annotation; IGI genetic interaction

Genes annotated directly (1):
- ALG9 (ALG9 alpha-1,2-mannosyltransferase): enables, IGI with UniProtKB:P53868 PMID:15148656; IGI with UniProtKB:P53868 PMID:15945070; IEA
